microRNA set: Gap junction
Species: Homo sapiens
Database: miEAA, KEGG mature

microRNAs (1160):
hsa-miR-519a-5p, hsa-miR-224-3p, hsa-miR-574-5p, hsa-miR-939-5p, hsa-miR-3941, hsa-miR-3606-3p, hsa-miR-145-5p, hsa-miR-548az-5p, hsa-miR-216a-5p, hsa-miR-3650, hsa-miR-6868-3p, hsa-miR-548ad-5p, hsa-miR-150-5p, hsa-miR-1298-5p, hsa-miR-642b-5p, hsa-miR-8068, hsa-miR-4774-5p, hsa-miR-548a-3p, hsa-miR-642b-3p, hsa-miR-4753-3p, hsa-miR-432-5p, hsa-miR-516b-5p, hsa-miR-488-3p, hsa-miR-3122, hsa-miR-15b-5p,
hsa-miR-3665, hsa-miR-23b-3p, hsa-miR-3187-3p, hsa-miR-107, hsa-miR-4999-5p, hsa-miR-4643, hsa-miR-6801-5p, hsa-miR-1255a, hsa-miR-5688, hsa-miR-4692, hsa-miR-3689b-3p, hsa-miR-6132, hsa-miR-6783-5p, hsa-miR-30c-5p, hsa-miR-6851-5p, hsa-miR-181c-5p, hsa-miR-556-3p, hsa-miR-548as-5p, hsa-miR-6777-5p, hsa-miR-548aj-5p, hsa-miR-124-5p, hsa-miR-4530, hsa-miR-483-3p, hsa-miR-6875-5p, hsa-miR-129-5p,
hsa-miR-6081, hsa-miR-6745, hsa-miR-1246, hsa-miR-6884-5p, hsa-miR-433-5p, hsa-miR-5589-5p, hsa-miR-3674, hsa-miR-181b-2-3p, hsa-miR-6750-5p, hsa-miR-15a-5p, hsa-miR-6507-5p, hsa-miR-3916, hsa-miR-122b-5p, hsa-miR-599, hsa-miR-520c-5p, hsa-miR-30b-3p, hsa-miR-525-5p, hsa-miR-187-3p, hsa-miR-7151-3p, hsa-miR-7856-5p, hsa-miR-6833-3p, hsa-miR-1909-3p, hsa-miR-330-3p, hsa-miR-6852-3p, hsa-miR-759,
hsa-miR-4691-3p, hsa-miR-7853-5p, hsa-miR-30d-3p, hsa-miR-342-3p, hsa-miR-154-3p, hsa-miR-4268, hsa-miR-877-3p, hsa-miR-4656, hsa-miR-4640-5p, hsa-miR-935, hsa-miR-6873-3p, hsa-miR-559, hsa-miR-6773-3p, hsa-miR-4708-5p, hsa-miR-498-5p, hsa-miR-3911, hsa-miR-4724-5p, hsa-miR-5581-5p, hsa-miR-4254, hsa-miR-1825, hsa-miR-4796-3p, hsa-miR-320a-3p, hsa-miR-4768-3p, hsa-miR-148a-3p, hsa-miR-4776-3p,
hsa-miR-146b-5p, hsa-miR-508-5p, hsa-miR-2467-5p, hsa-miR-506-3p, hsa-miR-6895-5p, hsa-miR-6829-3p, hsa-miR-454-3p, hsa-miR-4763-3p, hsa-miR-548o-3p, hsa-miR-4786-3p, hsa-miR-6716-5p, hsa-miR-485-5p, hsa-miR-548ae-5p, hsa-miR-184, hsa-miR-100-5p, hsa-miR-4789-3p, hsa-miR-7156-3p, hsa-miR-20a-5p, hsa-miR-1268a, hsa-miR-122-5p, hsa-miR-1277-5p, hsa-miR-1244, hsa-miR-4756-3p, hsa-miR-6787-5p, hsa-miR-6822-5p,
hsa-miR-548f-5p, hsa-miR-520g-5p, hsa-miR-6821-5p, hsa-miR-6501-5p, hsa-miR-8077, hsa-miR-7977, hsa-miR-6499-3p, hsa-miR-382-5p, hsa-miR-4689, hsa-miR-520a-3p, hsa-miR-5001-3p, hsa-miR-491-5p, hsa-miR-5680, hsa-miR-3173-3p, hsa-miR-1908-5p, hsa-miR-6789-5p, hsa-miR-5196-5p, hsa-miR-6130, hsa-miR-502-3p, hsa-miR-944, hsa-miR-6864-3p, hsa-miR-6859-3p, hsa-miR-2110, hsa-miR-6747-3p, hsa-miR-665,
hsa-miR-3915, hsa-miR-298, hsa-miR-1272, hsa-miR-4311, hsa-miR-921, hsa-miR-329-5p, hsa-miR-526a-5p, hsa-miR-571, hsa-miR-6746-5p, hsa-miR-1470, hsa-miR-890, hsa-miR-548ae-3p, hsa-miR-3620-5p, hsa-miR-371a-5p, hsa-miR-5681a, hsa-let-7c-5p, hsa-miR-455-3p, hsa-miR-6875-3p, hsa-miR-132-3p, hsa-let-7e-5p, hsa-miR-545-3p, hsa-miR-138-5p, hsa-miR-520c-3p, hsa-miR-4719, hsa-miR-3180,
hsa-miR-6895-3p, hsa-miR-9-3p, hsa-miR-6734-3p, hsa-miR-4765, hsa-miR-33a-5p, hsa-miR-451a, hsa-miR-1200, hsa-miR-212-3p, hsa-miR-1225-3p, hsa-miR-1249-5p, hsa-miR-613, hsa-miR-412-3p, hsa-miR-223-5p, hsa-miR-7113-3p, hsa-miR-4433a-3p, hsa-miR-320d, hsa-miR-3065-3p, hsa-miR-6840-3p, hsa-miR-6165, hsa-miR-4716-3p, hsa-miR-5582-3p, hsa-miR-3652, hsa-miR-23c, hsa-miR-5579-3p, hsa-miR-4276,
hsa-miR-320b, hsa-miR-6846-3p, hsa-miR-548ay-5p, hsa-miR-1281, hsa-let-7a-5p, hsa-miR-4722-3p, hsa-miR-4773, hsa-miR-877-5p, hsa-miR-550a-3p, hsa-miR-3163, hsa-miR-514b-3p, hsa-miR-6731-5p, hsa-miR-518a-5p, hsa-miR-7-5p, hsa-miR-1343-5p, hsa-miR-519c-3p, hsa-miR-5590-3p, hsa-miR-448, hsa-miR-139-3p, hsa-miR-4453, hsa-miR-134-5p, hsa-miR-6789-3p, hsa-miR-4727-5p, hsa-miR-1908-3p, hsa-miR-146b-3p,
hsa-miR-1910-3p, hsa-miR-3927-5p, hsa-miR-32-5p, hsa-miR-128-3p, hsa-miR-6871-5p, hsa-miR-4253, hsa-miR-4753-5p, hsa-miR-519d-3p, hsa-miR-6763-5p, hsa-miR-205-5p, hsa-miR-582-3p, hsa-miR-130a-5p, hsa-miR-548n, hsa-miR-6797-5p, hsa-miR-4685-3p, hsa-miR-7854-3p, hsa-miR-802, hsa-miR-6817-5p, hsa-miR-4770, hsa-miR-548l, hsa-miR-200b-3p, hsa-miR-5189-5p, hsa-miR-4261, hsa-miR-4769-3p, hsa-miR-6792-5p,
hsa-miR-3612, hsa-miR-875-5p, hsa-miR-3909, hsa-miR-451b, hsa-miR-4662a-3p, hsa-miR-3617-5p, hsa-miR-423-5p, hsa-miR-519a-3p, hsa-miR-30b-5p, hsa-miR-5011-5p, hsa-miR-4540, hsa-miR-6891-5p, hsa-miR-3944-5p, hsa-miR-24-3p, hsa-miR-4659a-3p, hsa-miR-139-5p, hsa-miR-8485, hsa-miR-2276-3p, hsa-miR-1295b-3p, hsa-miR-6893-3p, hsa-miR-584-5p, hsa-miR-6825-5p, hsa-miR-514a-3p, hsa-miR-3614-5p, hsa-miR-7155-5p,
hsa-miR-548j-3p, hsa-miR-3619-3p, hsa-miR-181d-5p, hsa-miR-548c-3p, hsa-miR-3139, hsa-miR-4660, hsa-miR-4295, hsa-miR-548au-5p, hsa-miR-4775, hsa-miR-6834-5p, hsa-miR-6500-3p, hsa-miR-4284, hsa-miR-215-3p, hsa-miR-185-3p, hsa-miR-3153, hsa-miR-4756-5p, hsa-miR-3130-3p, hsa-miR-543, hsa-miR-16-5p, hsa-miR-103a-3p, hsa-miR-628-5p, hsa-miR-668-3p, hsa-miR-130a-3p, hsa-miR-3681-3p, hsa-miR-4469,
hsa-miR-3198, hsa-miR-5192, hsa-miR-4791, hsa-miR-3148, hsa-miR-2467-3p, hsa-miR-3180-5p, hsa-miR-425-3p, hsa-miR-93-5p, hsa-miR-3180-3p, hsa-miR-454-5p, hsa-miR-301a-3p, hsa-miR-4728-5p, hsa-miR-199a-3p, hsa-miR-3155a, hsa-miR-7154-3p, hsa-miR-5582-5p, hsa-miR-7973, hsa-miR-7162-3p, hsa-miR-6856-5p, hsa-miR-3928-3p, hsa-miR-4789-5p, hsa-miR-6765-5p, hsa-miR-378a-3p, hsa-miR-421, hsa-miR-6085,
hsa-miR-6885-3p, hsa-miR-1248, hsa-let-7i-5p, hsa-miR-3666, hsa-miR-324-5p, hsa-miR-504-5p, hsa-miR-326, hsa-miR-4443, hsa-miR-5000-5p, hsa-miR-4500, hsa-miR-3664-3p, hsa-miR-548ac, hsa-miR-10b-5p, hsa-miR-423-3p, hsa-miR-1587, hsa-miR-5089-3p, hsa-miR-4534, hsa-miR-5692c, hsa-miR-3609, hsa-miR-3927-3p, hsa-miR-6726-5p, hsa-miR-30a-5p, hsa-miR-651-3p, hsa-miR-548am-5p, hsa-miR-363-5p,
hsa-miR-96-3p, hsa-miR-548an, hsa-miR-1233-5p, hsa-miR-590-3p, hsa-miR-5591-5p, hsa-miR-4762-5p, hsa-miR-4286, hsa-miR-1304-5p, hsa-miR-23a-5p, hsa-miR-1-3p, hsa-miR-548g-5p, hsa-miR-548d-3p, hsa-miR-1268b, hsa-miR-6832-3p, hsa-miR-96-5p, hsa-miR-133a-3p, hsa-miR-4430, hsa-miR-145-3p, hsa-miR-5587-5p, hsa-let-7f-5p, hsa-miR-4779, hsa-miR-504-3p, hsa-miR-2053, hsa-miR-3185, hsa-miR-363-3p,
hsa-miR-1913, hsa-miR-377-5p, hsa-miR-769-5p, hsa-miR-3135b, hsa-miR-124-3p, hsa-miR-595, hsa-miR-429, hsa-miR-98-5p, hsa-miR-16-2-3p, hsa-miR-6758-5p, hsa-miR-544b, hsa-miR-297, hsa-miR-1226-3p, hsa-miR-29b-2-5p, hsa-miR-487a-3p, hsa-miR-3190-3p, hsa-miR-583, hsa-miR-548am-3p, hsa-miR-922, hsa-miR-1252-3p, hsa-miR-7114-5p, hsa-miR-370-3p, hsa-miR-1307-3p, hsa-miR-411-5p, hsa-miR-4667-3p,
hsa-miR-6785-5p, hsa-miR-374b-5p, hsa-miR-376a-3p, hsa-miR-5698, hsa-miR-7109-3p, hsa-miR-4510, hsa-miR-579-3p, hsa-miR-499b-3p, hsa-miR-450a-2-3p, hsa-miR-4309, hsa-miR-548ar-5p, hsa-miR-492, hsa-miR-4726-5p, hsa-miR-4722-5p, hsa-miR-4280, hsa-miR-660-3p, hsa-miR-2861, hsa-miR-4668-5p, hsa-miR-3937, hsa-miR-190b-5p, hsa-miR-3160-5p, hsa-miR-8059, hsa-miR-1323, hsa-miR-3120-3p, hsa-miR-141-5p,
hsa-miR-484, hsa-miR-365a-3p, hsa-miR-3150a-3p, hsa-miR-302e, hsa-miR-431-5p, hsa-miR-372-5p, hsa-miR-4539, hsa-miR-324-3p, hsa-miR-203a-5p, hsa-miR-6514-3p, hsa-miR-6777-3p, hsa-miR-4279, hsa-miR-6739-5p, hsa-miR-760, hsa-miR-135a-5p, hsa-miR-520e-3p, hsa-miR-30c-1-3p, hsa-miR-4731-5p, hsa-miR-3714, hsa-miR-6079, hsa-miR-190a-5p, hsa-miR-6512-5p, hsa-miR-149-3p, hsa-miR-3179, hsa-miR-4632-3p,
hsa-miR-381-3p, hsa-miR-519c-5p, hsa-miR-2116-3p, hsa-miR-548bb-5p, hsa-miR-6780b-5p, hsa-miR-27b-3p, hsa-miR-1271-5p, hsa-miR-4659a-5p, hsa-miR-300, hsa-miR-18b-3p, hsa-miR-329-3p, hsa-miR-4310, hsa-miR-3196, hsa-miR-6832-5p, hsa-miR-9-5p, hsa-miR-6756-3p, hsa-miR-607, hsa-miR-301a-5p, hsa-miR-200c-3p, hsa-miR-4714-5p, hsa-miR-5010-3p, hsa-miR-204-3p, hsa-miR-6838-5p, hsa-miR-940, hsa-miR-27a-3p,
hsa-miR-2054, hsa-miR-5193, hsa-miR-18a-5p, hsa-miR-30c-2-3p, hsa-miR-4318, hsa-miR-6743-5p, hsa-miR-186-3p, hsa-miR-520b-3p, hsa-miR-4709-3p, hsa-miR-6869-5p, hsa-miR-33b-5p, hsa-miR-3177-3p, hsa-miR-3945, hsa-miR-7704, hsa-miR-92a-1-5p, hsa-miR-216b-5p, hsa-miR-92a-3p, hsa-miR-4300, hsa-miR-152-3p, hsa-miR-5696, hsa-miR-654-5p, hsa-miR-8054, hsa-miR-505-5p, hsa-miR-3667-3p, hsa-miR-1229-3p,
hsa-miR-6811-3p, hsa-miR-4761-3p, hsa-miR-4747-3p, hsa-miR-6074, hsa-miR-5093, hsa-miR-331-3p, hsa-miR-222-3p, hsa-miR-518e-5p, hsa-miR-4448, hsa-miR-449a, hsa-miR-6808-5p, hsa-miR-486-3p, hsa-miR-4537, hsa-miR-185-5p, hsa-miR-5197-3p, hsa-miR-330-5p, hsa-miR-7106-5p, hsa-miR-648, hsa-miR-6866-3p, hsa-miR-548av-5p, hsa-miR-125a-3p, hsa-miR-4330, hsa-miR-27a-5p, hsa-miR-548e-3p, hsa-miR-500a-5p,
hsa-miR-4706, hsa-miR-10a-5p, hsa-miR-320c, hsa-miR-410-3p, hsa-miR-548ah-5p, hsa-miR-3622a-3p, hsa-miR-3614-3p, hsa-miR-4325, hsa-miR-409-5p, hsa-miR-6857-5p, hsa-miR-4683, hsa-miR-3121-3p, hsa-miR-6514-5p, hsa-miR-3201, hsa-miR-573, hsa-miR-6860, hsa-miR-375-3p, hsa-miR-369-3p, hsa-miR-4741, hsa-miR-6878-5p, hsa-miR-4324, hsa-miR-3155b, hsa-miR-1976, hsa-miR-3123, hsa-miR-6831-5p,
hsa-miR-5590-5p, hsa-miR-449b-3p, hsa-miR-519b-5p, hsa-miR-4801, hsa-miR-6809-3p, hsa-miR-4292, hsa-miR-8076, hsa-miR-4717-5p, hsa-miR-7847-3p, hsa-miR-3664-5p, hsa-miR-6715a-3p, hsa-miR-4713-5p, hsa-miR-3622b-5p, hsa-miR-6769b-3p, hsa-miR-620, hsa-miR-99a-5p, hsa-miR-3134, hsa-miR-6893-5p, hsa-miR-214-3p, hsa-miR-542-5p, hsa-miR-622, hsa-miR-624-5p, hsa-miR-6779-5p, hsa-miR-1285-3p, hsa-miR-3140-3p,
hsa-miR-181b-5p, hsa-miR-199b-3p, hsa-miR-522-3p, hsa-miR-301b-3p, hsa-miR-7-1-3p, hsa-miR-873-5p, hsa-miR-6772-3p, hsa-miR-7111-3p, hsa-miR-142-3p, hsa-miR-6511a-5p, hsa-miR-18a-3p, hsa-miR-6879-3p, hsa-miR-1255b-5p, hsa-miR-664b-3p, hsa-miR-6870-5p, hsa-miR-302f, hsa-miR-6788-5p, hsa-miR-3160-3p, hsa-miR-4688, hsa-miR-4732-5p, hsa-miR-7705, hsa-miR-19b-3p, hsa-miR-6794-5p, hsa-miR-615-3p, hsa-miR-214-5p,
hsa-miR-1265, hsa-miR-4718, hsa-miR-4529-5p, hsa-miR-4675, hsa-miR-4294, hsa-miR-3658, hsa-miR-593-5p, hsa-miR-4659b-3p, hsa-miR-5706, hsa-miR-371b-5p, hsa-miR-1270, hsa-miR-3124-3p, hsa-miR-3934-5p, hsa-miR-1322, hsa-miR-1237-5p, hsa-miR-616-5p, hsa-miR-6853-5p, hsa-miR-3691-3p, hsa-miR-6506-5p, hsa-miR-6509-3p, hsa-miR-193b-3p, hsa-miR-874-3p, hsa-miR-3143, hsa-miR-3974, hsa-miR-30a-3p,
hsa-miR-450a-1-3p, hsa-miR-647, hsa-miR-5047, hsa-miR-4252, hsa-miR-6515-5p, hsa-miR-6733-3p, hsa-miR-143-3p, hsa-miR-3690, hsa-miR-4742-3p, hsa-miR-3622b-3p, hsa-miR-6513-5p, hsa-miR-6859-5p, hsa-miR-6883-5p, hsa-miR-4695-3p, hsa-miR-4670-3p, hsa-miR-567, hsa-miR-3125, hsa-miR-200a-3p, hsa-miR-4314, hsa-miR-523-5p, hsa-miR-1193, hsa-miR-4475, hsa-miR-216a-3p, hsa-miR-8082, hsa-miR-6765-3p,
hsa-miR-6073, hsa-miR-1288-5p, hsa-miR-155-5p, hsa-miR-4423-5p, hsa-miR-4731-3p, hsa-miR-30e-3p, hsa-miR-219b-3p, hsa-miR-873-3p, hsa-miR-335-5p, hsa-miR-3142, hsa-miR-488-5p, hsa-miR-31-5p, hsa-miR-4659b-5p, hsa-miR-2277-3p, hsa-miR-193a-3p, hsa-miR-548z, hsa-miR-6810-5p, hsa-miR-9500, hsa-miR-188-5p, hsa-miR-6077, hsa-miR-5196-3p, hsa-miR-371a-3p, hsa-miR-548i, hsa-miR-548ah-3p, hsa-miR-4328,
hsa-miR-125a-5p, hsa-miR-4666b, hsa-miR-3161, hsa-miR-1257, hsa-miR-203a-3p, hsa-miR-302b-3p, hsa-miR-218-5p, hsa-miR-494-3p, hsa-miR-2113, hsa-miR-6733-5p, hsa-miR-204-5p, hsa-miR-29b-3p, hsa-miR-541-3p, hsa-miR-28-5p, hsa-miR-3922-5p, hsa-miR-6791-5p, hsa-miR-671-5p, hsa-miR-4505, hsa-miR-6826-3p, hsa-miR-3129-5p, hsa-miR-1468-3p, hsa-miR-3649, hsa-miR-26b-5p, hsa-miR-487b-3p, hsa-miR-4686,
hsa-miR-718, hsa-miR-548ab, hsa-miR-3170, hsa-miR-4262, hsa-miR-8084, hsa-miR-1236-5p, hsa-miR-5094, hsa-miR-6858-5p, hsa-miR-4480, hsa-miR-4301, hsa-miR-548x-3p, hsa-miR-195-5p, hsa-miR-4768-5p, hsa-miR-6862-5p, hsa-miR-5589-3p, hsa-miR-181a-5p, hsa-miR-3978, hsa-miR-3689d, hsa-miR-181b-3p, hsa-miR-8073, hsa-miR-196b-3p, hsa-miR-374a-5p, hsa-miR-1296-5p, hsa-miR-548e-5p, hsa-miR-372-3p,
hsa-miR-1180-3p, hsa-miR-6867-5p, hsa-miR-875-3p, hsa-miR-101-5p, hsa-miR-6738-3p, hsa-miR-6828-5p, hsa-miR-383-3p, hsa-miR-619-5p, hsa-miR-133a-5p, hsa-miR-6500-5p, hsa-miR-8085, hsa-miR-4725-3p, hsa-miR-379-3p, hsa-miR-4691-5p, hsa-miR-4735-3p, hsa-miR-6516-3p, hsa-miR-5088-3p, hsa-miR-744-3p, hsa-miR-4799-5p, hsa-miR-6792-3p, hsa-miR-23a-3p, hsa-miR-371b-3p, hsa-miR-4784, hsa-miR-4271, hsa-miR-4772-3p,
hsa-miR-548f-3p, hsa-miR-744-5p, hsa-miR-4511, hsa-miR-652-3p, hsa-miR-4749-5p, hsa-miR-140-5p, hsa-miR-548as-3p, hsa-miR-29c-3p, hsa-miR-3929, hsa-miR-6873-5p, hsa-miR-8060, hsa-miR-4642, hsa-miR-1537-5p, hsa-miR-4455, hsa-miR-219b-5p, hsa-miR-4508, hsa-miR-190a-3p, hsa-miR-2392, hsa-miR-603, hsa-miR-8065, hsa-miR-548d-5p, hsa-miR-188-3p, hsa-miR-519b-3p, hsa-miR-518d-5p, hsa-miR-4436a,
hsa-miR-548b-5p, hsa-miR-552-3p, hsa-miR-4293, hsa-let-7g-5p, hsa-miR-6845-3p, hsa-miR-499a-3p, hsa-miR-513a-3p, hsa-miR-4703-3p, hsa-miR-452-5p, hsa-miR-6128, hsa-miR-6780a-5p, hsa-miR-641, hsa-miR-6755-5p, hsa-miR-3913-5p, hsa-miR-6798-5p, hsa-miR-5692b, hsa-miR-101-3p, hsa-miR-548ak, hsa-miR-548aw, hsa-miR-338-5p, hsa-miR-625-3p, hsa-miR-221-3p, hsa-miR-3189-3p, hsa-miR-6129, hsa-miR-5571-5p,
hsa-miR-4287, hsa-miR-3184-3p, hsa-miR-630, hsa-miR-4538, hsa-miR-4674, hsa-miR-18b-5p, hsa-miR-3616-3p, hsa-miR-3157-5p, hsa-miR-6881-3p, hsa-miR-208b-3p, hsa-miR-888-3p, hsa-miR-6847-3p, hsa-miR-6880-5p, hsa-miR-4750-3p, hsa-miR-887-5p, hsa-miR-1289, hsa-miR-136-5p, hsa-miR-8072, hsa-miR-602, hsa-miR-221-5p, hsa-miR-1245b-5p, hsa-miR-518f-5p, hsa-miR-483-5p, hsa-miR-663a, hsa-miR-183-5p,
hsa-miR-3672, hsa-miR-1253, hsa-miR-1321, hsa-miR-425-5p, hsa-miR-193b-5p, hsa-miR-4803, hsa-miR-301b-5p, hsa-miR-106a-5p, hsa-miR-4633-3p, hsa-miR-4503, hsa-miR-4303, hsa-miR-4521, hsa-miR-3689a-3p, hsa-miR-3682-5p, hsa-miR-411-3p, hsa-miR-3613-3p, hsa-miR-199a-5p, hsa-miR-513c-3p, hsa-miR-4638-5p, hsa-miR-5186, hsa-miR-34a-3p, hsa-miR-1233-3p, hsa-miR-676-5p, hsa-miR-424-5p, hsa-miR-580-3p,
hsa-miR-548ap-5p, hsa-miR-340-5p, hsa-miR-195-3p, hsa-miR-1305, hsa-miR-6882-5p, hsa-miR-1178-3p, hsa-miR-1299, hsa-miR-20b-3p, hsa-miR-548w, hsa-miR-6786-3p, hsa-miR-30d-5p, hsa-miR-1301-3p, hsa-miR-4471, hsa-miR-548bb-3p, hsa-miR-4478, hsa-miR-4420, hsa-miR-4723-5p, hsa-miR-3910, hsa-miR-302a-3p, hsa-miR-4302, hsa-miR-526b-3p, hsa-miR-651-5p, hsa-miR-186-5p, hsa-miR-296-3p, hsa-miR-130b-3p,
hsa-miR-5586-3p, hsa-miR-182-5p, hsa-miR-558, hsa-miR-208a-3p, hsa-miR-4526, hsa-miR-6722-3p, hsa-miR-6516-5p, hsa-miR-6730-5p, hsa-miR-34a-5p, hsa-miR-6849-3p, hsa-miR-6134, hsa-miR-6847-5p, hsa-miR-548j-5p, hsa-miR-4488, hsa-miR-548h-5p, hsa-miR-6795-5p, hsa-miR-3689c, hsa-miR-4649-3p, hsa-miR-548u, hsa-miR-8055, hsa-miR-3183, hsa-miR-4451, hsa-miR-6892-5p, hsa-miR-21-5p, hsa-miR-708-5p,
hsa-miR-548c-5p, hsa-miR-4639-3p, hsa-miR-6786-5p, hsa-miR-143-5p, hsa-miR-98-3p, hsa-miR-6752-3p, hsa-miR-217-5p, hsa-miR-642a-5p, hsa-miR-194-5p, hsa-miR-6827-5p, hsa-miR-6817-3p, hsa-miR-219a-5p, hsa-miR-4514, hsa-miR-513b-5p, hsa-miR-1207-5p, hsa-miR-6833-5p, hsa-miR-3188, hsa-miR-4684-3p, hsa-miR-1827, hsa-miR-5700, hsa-miR-4782-5p, hsa-miR-3688-3p, hsa-miR-5787, hsa-miR-6778-5p, hsa-miR-6888-5p,
hsa-miR-106b-5p, hsa-miR-6804-5p, hsa-miR-4266, hsa-miR-3127-3p, hsa-miR-6807-5p, hsa-miR-548b-3p, hsa-miR-3192-5p, hsa-miR-3187-5p, hsa-miR-520a-5p, hsa-miR-4693-3p, hsa-miR-5190, hsa-miR-466, hsa-miR-6813-5p, hsa-miR-146a-5p, hsa-miR-3137, hsa-miR-126-3p, hsa-miR-17-5p, hsa-miR-376c-3p, hsa-miR-549a-3p, hsa-miR-4795-5p, hsa-miR-650, hsa-miR-505-3p, hsa-miR-5693, hsa-miR-520f-3p, hsa-miR-889-3p,
hsa-miR-548y, hsa-miR-6816-5p, hsa-miR-4297, hsa-miR-432-3p, hsa-miR-541-5p, hsa-miR-7157-5p, hsa-miR-3692-3p, hsa-miR-3150b-3p, hsa-miR-501-5p, hsa-miR-6815-3p, hsa-let-7d-5p, hsa-miR-384, hsa-miR-373-5p, hsa-miR-612, hsa-miR-6727-3p, hsa-miR-19a-3p, hsa-miR-20b-5p, hsa-miR-6720-5p, hsa-miR-25-3p, hsa-miR-634, hsa-miR-206, hsa-miR-4793-5p, hsa-miR-6133, hsa-miR-4698, hsa-miR-3119,
hsa-miR-6886-3p, hsa-miR-4486, hsa-miR-6760-5p, hsa-miR-211-5p, hsa-miR-3662, hsa-let-7b-5p, hsa-miR-6890-3p, hsa-miR-3936, hsa-miR-5004-5p, hsa-miR-501-3p, hsa-miR-5003-5p, hsa-miR-653-5p, hsa-miR-548ay-3p, hsa-miR-3663-3p, hsa-miR-4468, hsa-miR-6842-3p, hsa-miR-4436b-5p, hsa-miR-7111-5p, hsa-miR-17-3p, hsa-let-7c-3p, hsa-miR-548ap-3p, hsa-miR-142-5p, hsa-miR-548az-3p, hsa-miR-1199-3p, hsa-miR-3616-5p,
hsa-miR-548k, hsa-miR-4739, hsa-miR-8075, hsa-miR-6512-3p, hsa-miR-6771-5p, hsa-miR-3925-5p, hsa-miR-3692-5p, hsa-miR-6791-3p, hsa-miR-2278, hsa-miR-548at-3p, hsa-miR-3975, hsa-miR-92b-3p, hsa-miR-433-3p, hsa-miR-8063, hsa-miR-548x-5p, hsa-miR-4533, hsa-miR-5585-5p, hsa-miR-6894-5p, hsa-miR-6808-3p, hsa-miR-920, hsa-miR-6887-5p, hsa-miR-497-5p, hsa-miR-548aj-3p, hsa-miR-4251, hsa-miR-548ar-3p,
hsa-miR-6866-5p, hsa-miR-513a-5p, hsa-miR-6127, hsa-miR-1303, hsa-miR-302d-3p, hsa-miR-4672, hsa-miR-376b-3p, hsa-miR-4668-3p, hsa-miR-4256, hsa-miR-452-3p, hsa-miR-367-3p, hsa-miR-938, hsa-miR-585-3p, hsa-miR-6772-5p, hsa-miR-4666a-5p, hsa-miR-548aq-5p, hsa-miR-4517, hsa-miR-548h-3p, hsa-miR-6088, hsa-miR-654-3p, hsa-miR-7160-5p, hsa-miR-3605-5p, hsa-miR-5000-3p, hsa-miR-892b, hsa-miR-522-5p,
hsa-miR-3671, hsa-miR-6782-3p, hsa-miR-6504-3p, hsa-miR-510-3p, hsa-miR-548t-5p, hsa-miR-338-3p, hsa-miR-125b-5p, hsa-miR-511-3p, hsa-miR-4282, hsa-miR-3917, hsa-miR-196a-5p, hsa-miR-197-3p, hsa-miR-3919, hsa-miR-146a-3p, hsa-miR-520d-3p, hsa-miR-569, hsa-miR-130b-5p, hsa-miR-105-5p, hsa-miR-514a-5p, hsa-miR-4291, hsa-miR-4458, hsa-miR-4680-5p, hsa-miR-495-3p, hsa-miR-6741-3p, hsa-miR-373-3p,
hsa-miR-196b-5p, hsa-miR-4635, hsa-miR-6780a-3p, hsa-miR-1261, hsa-miR-137-3p, hsa-miR-26a-5p, hsa-miR-148b-3p, hsa-miR-6883-3p, hsa-miR-4519, hsa-miR-4467, hsa-miR-6770-5p, hsa-miR-3157-3p, hsa-miR-548a-5p, hsa-miR-6761-5p, hsa-miR-767-5p, hsa-miR-6838-3p, hsa-miR-212-5p, hsa-miR-548aq-3p, hsa-miR-224-5p, hsa-miR-4723-3p, hsa-miR-362-3p, hsa-miR-34c-5p, hsa-miR-548t-3p, hsa-miR-4438, hsa-miR-532-3p,
hsa-miR-3194-3p, hsa-miR-4490, hsa-miR-4778-3p, hsa-miR-642a-3p, hsa-miR-302c-3p, hsa-miR-593-3p, hsa-miR-548aa, hsa-miR-7158-3p, hsa-miR-544a, hsa-miR-4747-5p, hsa-miR-3679-3p, hsa-miR-6867-3p, hsa-miR-500b-3p, hsa-miR-6835-3p, hsa-miR-548o-5p, hsa-miR-766-3p, hsa-miR-29a-3p, hsa-miR-574-3p, hsa-miR-320e, hsa-miR-3960, hsa-miR-3660, hsa-miR-6836-5p, hsa-miR-382-3p, hsa-miR-527, hsa-miR-140-3p,
hsa-miR-5585-3p, hsa-miR-4274, hsa-miR-34b-3p, hsa-miR-6770-3p, hsa-miR-6736-3p, hsa-miR-6124, hsa-miR-92b-5p, hsa-miR-520f-5p, hsa-miR-636, hsa-miR-3606-5p, hsa-miR-93-3p, hsa-miR-2681-5p, hsa-miR-548au-3p, hsa-miR-133b, hsa-miR-6855-5p, hsa-miR-4329, hsa-miR-3126-5p, hsa-miR-625-5p, hsa-miR-22-3p, hsa-miR-548p, hsa-miR-4697-5p, hsa-miR-6090, hsa-miR-7110-3p, hsa-miR-30e-5p, hsa-miR-6799-5p,
hsa-miR-4257, hsa-miR-1273h-5p, hsa-miR-4646-5p, hsa-miR-7161-5p, hsa-miR-3943, hsa-miR-3202, hsa-miR-6889-5p, hsa-miR-1-5p, hsa-miR-627-3p, hsa-miR-3177-5p
